Set: ergotamine
Species: Homo sapiens
Database: Harmonizome dataset Guide to Pharmacology Chemical Ligands of Receptors
Description: A peptide ergot alkaloid that is dihydroergotamine in which a double bond replaces the single bond between positions 9 and 10. (Chemical Entities of Biological Interest Ontology, CHEBI_64318)
Link: http://www.guidetopharmacology.org/GRAC/LigandDisplayForward?ligandId=149
Set type: ligand (chemical)
Association: receptor-ligand (chemical) associations by expert curation
Measurement: association by literature curation

Genes (9):
- HTR1D (5-hydroxytryptamine receptor 1D)
- HTR1E (5-hydroxytryptamine receptor 1E)
- HTR2C (5-hydroxytryptamine receptor 2C)
- HTR2A (5-hydroxytryptamine receptor 2A)
- HTR5A (5-hydroxytryptamine receptor 5A)
- HTR6 (5-hydroxytryptamine receptor 6)
- HTR7 (5-hydroxytryptamine receptor 7)
- HTR2B (5-hydroxytryptamine receptor 2B)
- HTR1F (5-hydroxytryptamine receptor 1F)
